# mitochondrial respiratory chain complex assembly

Organism: Rattus norvegicus
Source: Gene Ontology annotations
Aspect: biological process
Evidence codes: IEA electronic annotation; ISO sequence orthology; ISS sequence or structural similarity

The aggregation, arrangement and bonding together of a set of components to form a mitochondrial respiratory chain complex or between respiratory chain complexes to form high-order structures.

Genes annotated directly (7):
- Aifm1 (apoptosis inducing factor, mitochondria associated 1): involved in, ISS; IEA; ISO
- Chchd4 (coiled-coil-helix-coiled-coil-helix domain containing 4): involved in, ISS; IEA; ISO
- Chchd4l1 (coiled-coil-helix-coiled-coil-helix domain containing 4 like 1): involved in, IEA
- Immp2l (inner mitochondrial membrane peptidase subunit 2): acts upstream of or within, ISO
- LOC120094797 (mitochondrial intermembrane space import and assembly protein 40-like): involved in, IEA
- Oma1 (OMA1 zinc metallopeptidase): involved in, ISS; IEA; ISO
- Tfam (transcription factor A, mitochondrial): acts upstream of or within, ISO

Further genes annotated to more specific terms (96):
- Acad9 (acyl-CoA dehydrogenase family, member 9)
- Atp23 (ATP23 metallopeptidase and ATP synthase assembly factor homolog)
- Atp5f1d (ATP synthase F1 subunit delta)
- Atpaf1 (ATP synthase mitochondrial F1 complex assembly factor 1)
- Atpaf2 (ATP synthase mitochondrial F1 complex assembly factor 2)
- Bcs1l (BCS1 ubiquinol-cytochrome c reductase complex chaperone)
- Cep89 (centrosomal protein 89)
- Cmc1 (C-x(9)-C motif containing 1)
- Coa3 (cytochrome C oxidase assembly factor 3)
- Coa4 (cytochrome c oxidase assembly factor 4 homolog)
- Coa6 (cytochrome c oxidase assembly factor 6)
- Coa7 (cytochrome c oxidase assembly factor 7)
- Coa8 (cytochrome c oxidase assembly factor 8)
- Cox11 (cytochrome c oxidase copper chaperone COX11)
- Cox14 (cytochrome c oxidase assembly factor COX14)
- Cox16 (cytochrome c oxidase assembly factor COX16)
- Cox17 (cytochrome c oxidase copper chaperone COX17)
- Cox18 (cytochrome c oxidase assembly factor COX18)
- Cox19 (cytochrome c oxidase assembly factor COX19)
- Cox20 (cytochrome c oxidase assembly factor COX20)
- Cox7a2l (cytochrome c oxidase subunit 7A2 like)
- Dmac1 (distal membrane arm assembly component 1)
- Dmac2 (distal membrane arm assembly component 2)
- Ecsit (ECSIT signaling integrator)
- ENSRNOG00000062467
- ENSRNOG00000070717
- Fastkd3 (FAST kinase domains 3)
- Fmc1 (formation of mitochondrial complex V assembly factor 1)
- Foxred1 (FAD-dependent oxidoreductase domain containing 1)
- Higd1a (HIG1 hypoxia inducible domain family, member 1A)
- Higd1al1 (HIG1 hypoxia inducible domain family, member 1A like 1)
- Higd1c (HIG1 hypoxia inducible domain family, member 1C)
- Higd2a (HIG1 hypoxia inducible domain family, member 2A)
- Higd2al1 (HIG1 hypoxia inducible domain family, member 2A-like 1)
- LOC120093241 (ubiquinol-cytochrome-c reductase complex assembly factor 3-like)
- Lyrm2 (LYR motif containing 2)
- Lyrm7 (LYR motif containing 7)
- Mief1 (mitochondrial elongation factor 1)
- mt-Nd1 (NADH dehydrogenase 1, mitochondrial)
- mt-Nd2 (NADH dehydrogenase 2, mitochondrial)
- mt-Nd4 (NADH dehydrogenase 4, mitochondrial)
- mt-Nd5 (NADH dehydrogenase 5, mitochondrial)
- mt-Nd6 (NADH dehydrogenase 6, mitochondrial)
- Mtln (mitoregulin)
- Ndufa13 (NADH:ubiquinone oxidoreductase subunit A13)
- Ndufa6 (NADH:ubiquinone oxidoreductase subunit A6)
- Ndufaf1 (NADH:ubiquinone oxidoreductase complex assembly factor 1)
- Ndufaf2 (NADH:ubiquinone oxidoreductase complex assembly factor 2)
- Ndufaf3 (NADH:ubiquinone oxidoreductase complex assembly factor 3)
- Ndufaf4 (NADH:ubiquinone oxidoreductase complex assembly factor 4)
- Ndufaf5 (NADH:ubiquinone oxidoreductase complex assembly factor 5)
- Ndufaf6 (NADH:ubiquinone oxidoreductase complex assembly factor 6)
- Ndufaf7 (NADH:ubiquinone oxidoreductase complex assembly factor 7)
- Ndufaf8 (NADH:ubiquinone oxidoreductase complex assembly factor 8)
- Ndufc2 (NADH:ubiquinone oxidoreductase subunit C2)
- Ndufs1 (NADH:ubiquinone oxidoreductase core subunit S1)
- Ndufs2 (NADH:ubiquinone oxidoreductase core subunit S2)
- Ndufs3 (NADH:ubiquinone oxidoreductase core subunit S3)
- Ndufs4 (NADH:ubiquinone oxidoreductase subunit S4)
- Ndufs5 (NADH:ubiquinone oxidoreductase subunit S5)
- Ndufs6 (NADH:ubiquinone oxidoreductase subunit S6)
- Ndufs7 (NADH:ubiquinone oxidoreductase core subunit S7)
- Ndufs8 (NADH:ubiquinone oxidoreductase core subunit S8)
- Nubpl (NUBP iron-sulfur cluster assembly factor, mitochondrial)
- Ociad2 (OCIA domain containing 2)
- Oxa1l (OXA1L mitochondrial inner membrane insertase)
- Pet100 (PET100 cytochrome c oxidase chaperone)
- Pet117 (PET117 cytochrome c oxidase chaperone)
- Pnkd (PNKD metallo-beta-lactamase domain containing)
- Rab5if (RAB5 interacting factor)
- Sco1 (synthesis of cytochrome C oxidase 1)
- Sdhaf1 (succinate dehydrogenase complex assembly factor 1)
- Sdhaf2 (succinate dehydrogenase complex assembly factor 2)
- Sdhaf3 (succinate dehydrogenase complex assembly factor 3)
- Sdhaf4 (succinate dehydrogenase complex assembly factor 4)
- Slc25a33 (solute carrier family 25 member 33)
- Smim20 (small integral membrane protein 20)
- Stmp1 (short transmembrane mitochondrial protein 1)
- Surf1 (SURF1, cytochrome c oxidase assembly factor)
- Taco1 (translational activator of cytochrome c oxidase I)
- Timm21 (translocase of inner mitochondrial membrane 21)
- Timmdc1 (translocase of inner mitochondrial membrane domain containing 1)
- Tmem126a (transmembrane protein 126A)
- Tmem126b (transmembrane protein 126B)
- Tmem186 (transmembrane protein 186)
- Tmem223 (transmembrane protein 223)
- Tmem242 (transmembrane protein 242)
- Tmem70 (transmembrane protein 70)
- Ttc19 (tetratricopeptide repeat domain 19)
- Uqcc1 (ubiquinol-cytochrome c reductase complex assembly factor 1)
- Uqcc2 (ubiquinol-cytochrome c reductase complex assembly factor 2)
- Uqcc3 (ubiquinol-cytochrome c reductase complex assembly factor 3)
- Uqcc4 (ubiquinol-cytochrome c reductase complex assembly factor 4)
- Uqcc5 (ubiquinol-cytochrome c reductase complex assembly factor 5)
- Uqcc6 (ubiquinol-cytochrome c reductase complex assembly factor 6)
- Uqcrfs1 (ubiquinol-cytochrome c reductase, Rieske iron-sulfur polypeptide 1)

Identifier: GO:0033108
Parent terms: is a protein-containing complex assembly; part of mitochondrion organization
Child terms with annotated genes: mitochondrial respiratory chain complex I assembly (40); mitochondrial proton-transporting ATP synthase complex assembly (8); mitochondrial respiratory chain complex IV assembly (29); mitochondrial respiratory chain complex III assembly (15); mitochondrial respiratory chain complex II assembly (4); mitochondrial respirasome assembly (9)
